reg4
Homo sapiens, Harmonizome dataset GeneRIF Biological Term Annotations

Set type: biological term
Association: gene-biological term associations from literature-supported statements describing functions of genes
Measurement: association by literature curation

Genes (9):
BIRC5 TGFB1 REG4 REG1A MIR24-1 REG1B NEIL2 REG3A ALDH1A1
